ZNF385A (zinc finger protein 385A)
Homo sapiens, ChEA3 tissue library, heart

Content: genes co-expressed with the factor in samples of this tissue

Co-expressed genes (300):
FIZ1, GSK3A, MED25, ZNF358, TECR, SLC35A4, VPS28, FBXW4, THAP4, SGTA, DTNBP1, ATP5MC2, MAP2K7, CCDC106, EFHD2, SDR39U1, RNF208, CCDC97, LAMTOR1, DENND4B, ZNF865, BANF1, MPND, FBRSL1, USF2,
SLC25A28, DYNLRB1, TESK1, ERCC1, PRR14, RAB11B, GPSM3, ADAM8, UBL7, PHF1, REXO1, NUDC, CDIP1, MRPL38, SYNGR1, CHMP2A, MDH2, RANGRF, CTDNEP1, ZNF784, CLPP, MRPS18A, EGLN2, C19orf53, PPP1R1A,
FLOT1, ACTR1B, DUS1L, CIAO2B, INTS11, DHPS, INTS15, ZNF768, SSU72, VEGFB, PRDX6, CDK9, NDUFB11, ZNF511, TLE2, RGL2, DECR2, TOM1, TMEM205, VPS4A, ZNF787, ZFYVE19, ZFTRAF1, LSM10, IDH3G,
SF3B5, MARCHF9, FBXO44, POLR2I, SNRNP25, INAFM1, SRF, MRPL20, VAMP2, CASKIN2, FAM131C, COQ8B, MRPL43, MBD6, HINT2, AGAP3, FAM3A, RING1, EEFSEC, CTBP1, ASB13, CUEDC2, ZER1, MCRS1, JUP,
RHOG, TMEM201, DUSP22, REPIN1, SNN, UCP2, THPO, CDC34, PMPCA, WASHC1, ARF1, MRPS24, SELENOO, EIF3G, MT-CO2, PCBD1, UCK1, COASY, ZNF580, LCMT1, TMEM74B, BAG6, SIGIRR, GET4, RNF5,
CRTC1, PSMC5, FPGS, GTPBP6, PPP5C, BAP1, PYGO2, PREB, KCNQ4, FBXL15, HIGD2A, ST3GAL3, WDR83OS, SAT2, GIT1, MED29, DMAC2, CTDSP1, EIF2B5, CDIPT, IFITM2, AGPAT1, FOXO4, AURKAIP1, METTL26,
R3HCC1, RNPS1, URM1, DNPEP, AGPAT2, NAXD, SURF2, MAF1, FO538757.1, POMGNT2, SART1, MRPL10, BSG, DPP7, POLD2, BCL7B, HEXD, ARRB2, MRPS26, PHYHIP, ACKR1, EMC6, AUP1, TAF6, MAP2K2,
PAXX, PAM16, DRG2, ATN1, ATP5F1D, SPATA2, MRPL37, FHIP1B, EFNA1, EIF3K, SETD1A, MRPL12, ZBTB48, TMEM109, PKN3, ASPSCR1, PITHD1, ATG4D, AIP, HSD17B10, GNG5, PCIF1, YJU2B, MRPL28, RTL8A,
IFITM3, SERPING1, MRPL21, TOMM6, PTGES2, TMEM91, ZC3H3, TAF1C, SRP68, BCKDK, SHC2, RPP25L, TBC1D13, TUSC2, TIMM17B, MT-CO1, PLEKHA4, ELP5, NDUFS8, SPSB3, PILRA, UCKL1, KCTD2, CST7, PLEKHB1,
NDUFA11, CHRD, TRABD, ARAF, USE1, RAB11FIP3, FAM234A, GPS1, ARRDC1, PDXP, ABHD14A, NRTN, TNIP2, SHARPIN, SURF1, PPP1CA, KDM6B, MYPOP, BAG1, TAFAZZIN, PFDN1, DCXR, ERI3, DGCR6L, PPIF,
TCEA2, DPM2, KAT2A, CLASRP, TLE5, ZNF444, DDX51, CKB, TMEM94, MRPS12, APBB1, DNAJB2, LRCH4, NELFB, COMMD7, RABL6, MCAT, NAXE, PKDCC, MRPS34, CCND3, SZRD1, GORASP1, TRAP1, WRAP73,
GLI4, MRPL34, RPS19BP1, AKT2, KRTCAP2, B4GALT3, PTPA, INPP5J, REX1BD, SLX9, COA4, WASH7P, BLCAP, EXOC3, TMEM222, SCAMP2, PEX16, TJAP1, ADM5, MIGA2, BICRA, NOSIP, PWWP2B, FXYD1, TMEM203
